# mitochondrial outer membrane translocase complex

Organism: Homo sapiens
Source: Harmonizome dataset GO Cellular Component Annotations 2025
Set type: cellular component
Association: gene-cellular component associations from curated gene annotations
Measurement: association by literature curation

A large complex of the mitochondrial outer membrane that mediates transport of proteins into all mitochondrial compartments. (Gene Ontology, GO_0005742)

Genes (22):
- APOO (apolipoprotein O)
- APOOL (apolipoprotein O like)
- CHCHD3 (coiled-coil-helix-coiled-coil-helix domain containing 3)
- CHCHD6 (coiled-coil-helix-coiled-coil-helix domain containing 6)
- DNAJC11 (DnaJ heat shock protein family (Hsp40) member C11)
- HSPA9 (heat shock protein family A (Hsp70) member 9)
- IMMT (inner membrane mitochondrial protein)
- MICOS10 (mitochondrial contact site and cristae organizing system subunit 10)
- MICOS13 (mitochondrial contact site and cristae organizing system subunit 13)
- MTX1 (metaxin 1)
- MTX2 (metaxin 2)
- MTX3 (metaxin 3)
- SAMM50 (SAMM50 sorting and assembly machinery component)
- TOMM20 (translocase of outer mitochondrial membrane 20)
- TOMM20L (translocase of outer mitochondrial membrane 20 like)
- TOMM22 (translocase of outer mitochondrial membrane 22)
- TOMM40 (translocase of outer mitochondrial membrane 40)
- TOMM40L (translocase of outer mitochondrial membrane 40 like)
- TOMM5 (translocase of outer mitochondrial membrane 5)
- TOMM6 (translocase of outer mitochondrial membrane 6)
- TOMM7 (translocase of outer mitochondrial membrane 7)
- TOMM70 (translocase of outer mitochondrial membrane 70)

Link: http://amigo.geneontology.org/amigo/term/GO:0005742
